# PAX9 (paired box 9)

Organism: Homo sapiens
Source: ChEA3 tissue library, retina
Content: genes co-expressed with the factor in samples of this tissue

Co-expressed genes (300):
SLFN13, SLC5A4, AL353898.1, CASP8, APOBEC3G, PSMB9, CLDN16, CCDC198, HLA-DPB2, CTD-2258A20.3, SMIM12, FKBP6, ZNF321P, WT1, WNT7A, PSORS1C1, POU5F1, SLC9A2, RHEX, TRIM38, OR2A1, RP3-454G6.2, RBM22P5, SNX18P3, CCL28,
NMNAT1, FAR2P4, RP11-236F9.2, RP11-381O7.3, ODAD1, BMS1P22, SH2D3A, DUXAP9, RP11-574E24.3, APOBEC3D, CLUHP8, FUT1, STAG3L3, CXorf38, RAD51B, PEDS1, SPANXN1, ZNF101, RPS12P27, APOL6, RP11-23E10.4, PPP1R36, RP11-72M10.5, CHEK2, HCAR1,
ZNF969P, RP11-286N22.8, SPATA33, RP11-1072N2.4, OR5BB1P, AL354822.1, TMC7, SLC25A45, CTSE, IL1A, NANOGP1, CD6, RPL5P7, RPL37P25, OR2A9P, FAM186A, RAD51D, SYT12, OR6Y1, TMEM40, PSMA2P2, MIA2, PEX26, EEF1AKMT3, RP3-399J4.4,
POTEG, C1orf210, PDILT, LIPH, C9orf152, OR9G3P, MTCO1P8, ELF5, RP11-266I3.1, TMEM105, CARINH, LY6G6E, FBXL18, CCN6, RILPL2, RBMY1J, ECEL1P2, MTCYBP7, PRR27, AGXT, OPRM1, ERVFRD-3, HSP90AB7P, TNFRSF13C, RPL31P47,
AC111200.2, CFAP144P1, OR6K2, CYP2F1, P2RX7, AC016696.1, OR7D4, LAT2, AFM, C3P1, KLK3, CTSW, ARHGAP42P5, GPRASP3P1, SIRPB3P, RPL31P57, FAM197Y7, TNFSF15, CTD-2521M24.13, MTCYBP18, CDKL1, MTND2P18, HNRNPA3P10, NFKBID, BP-2171C21.2,
PRSS1, CDC27P1, OR1E2, CD86, MAGEA10, CYP2A7, OFD1P1Y, MTND2P40, TRPM4, FAM153CP, KRTAP6-2, RP11-844G16.1, AC156455.2, RP11-29O13.1, NIBAN3, OLA1P2, MRPL57P7, H3P38, SNTN, CR1L, RP11-15J10.8, RPL29P25, UGT2B11, RBMY2BP, KIR3DP1,
SLC22A9, OR7D2, ZNF674, AL049794.1, SPATA2P1, RP11-497J7.1, TIPE3, SLC35D4, ADGRE1, TSLIG3C, CHAF1B, SLC22A10, CDY2A, MTND4P16, POTED, CYB5A, MYO18B, RP11-255B23.1, CATSPERB, RP11-1006G14.5, TRAV12-1, RP11-626K17.5, IGHVII-15-1, RP11-823P9.3, AC097463.1,
GSDMA, PHB1P14, CDY5P, CDY9P, IGHV3-42, CH17-60O17.11, IGHVII-44-2D, BTG4, RP11-421H10.2, ZNF735, SPDYE11, ST13P12, RPL12P22, ZNF26, SNRPGP16, RP11-294O2.1, TRAV26-1, CYB5AP4, NANOGP6, CYP4F9P, RP11-629O19.1, CH17-125A10.1, DPPA2P2, HOXB13, RP11-774G5.1,
OTOL1, CTD-2335L22.6, OR5AU1, RP11-289E15.1, GCNT1P5, ZNF736P3Y, VN1R70P, MTATP6P20, OR4A13P, RBMY1B, ADRB3, APOC2, AGXT2, RP11-368M16.3, AGGF1P5, NUGGC, GPR55, LILRB1, FAM197Y2, OR5AZ1P, NOS1, CCNYL3, KIR2DL3, KCTD9P5, MTCO2P31,
LL22NC03-30E12.11, UGT2B4, RP11-382D8.5, RBM11P1, RP11-1267H10.3, MTCO1P52, TDRD1, KRTAP11-1, RBM22P7, IGHV3-62, RP11-358N4.6, PTPN3, SLC4A1APP1, FAAP24, SERPINA11, AKR1D1, PIWIL3, AC006390.4, VN1R71P, TFPI, FOXI1, OTOA, RP11-472G23.3, P2RX4, EPB42,
C10orf71, MEPE, AKNAD1, HMGN1P19, RP1-151B14.9, RP4-614C10.4, ZNF347, MTND3P19, AC098592.6, RP11-286H14.2, AC006133.3, RP11-468N14.12, CEACAM22P, RP11-97I14.1, ARL11, FAM197Y4, RP11-81H14.3, CDH26, PRAMEF31P, OR5M14P, CPHL1P, RPSAP7, GINS3, IGHV3OR16-11, USP17L16P,
ABCC12, CXCR2P1, OR8C1P, SAMHD1, TAS2R7, OR8B8, MTCO3P10, RP11-814E24.1, OTOP1, RCSD1, C5AR2, CD22, MTND5P5, MTND2P5, NPM1P2, HERC2P4, APOL1, AC004824.1, AC004824.2, PYHIN1, RHBG, MTCYBP15, TRIM77BP, TAF8, MTND4LP12
